# negative regulation of neurogenesis (GO:0050768)

Organism: Danio rerio
Source: FishEnrichr library GO Biological Process 2018
Set type: genes annotated to a Gene Ontology biological process

Genes (20):
akt1 her11 her2 her5 her8a hes3 hes4 id1 id2a id2b id3 id4 lfng med23 neurog1 notch1a notch3 rmp64 sox10 srgap2
